[2,2':5',2'']Terthiophen-4-yl-methanol
Homo sapiens, Probes & Drugs

Targets (8):
- PRKCA (protein kinase C alpha): biochemical pActivity 5.52
- PRKCB (protein kinase C beta): biochemical pActivity 5.52
- PRKCD (protein kinase C delta): biochemical pActivity 5.52
- PRKCE (protein kinase C epsilon): biochemical pActivity 5.52
- PRKCG (protein kinase C gamma): biochemical pActivity 5.52
- PRKCH (protein kinase C eta): biochemical pActivity 5.52
- PRKCQ (protein kinase C theta): biochemical pActivity 5.52
- PRKCZ (protein kinase C zeta): biochemical pActivity 5.52
